microRNA set: RPL18
Species: Homo sapiens
Database: miEAA, NPInter precursor

microRNAs (11):
- hsa-mir-122
- hsa-mir-210
- hsa-mir-181c
- hsa-mir-216b
- hsa-mir-181d
- hsa-mir-24-1
- hsa-mir-29c
- hsa-mir-148b
- hsa-mir-150
- hsa-mir-421
- hsa-mir-148a
